# Microcoria congenital

Organism: Homo sapiens
Source: Enrichr library Rare Diseases AutoRIF ARCHS4 Predictions
Set type: genes associated with a disease
Resource: https://amp.pharm.mssm.edu/geneshot/

Genes (200):
ACBD3, ADSS1, AFAP1L2, AFG3L2, AGL, AKAP1, AKAP4, ALPK3, AMPD1, ANKRD23, ANO6, ANO7L1, AQP2, ARFGEF2, ARHGEF12, ARHGEF37, ASB10, ATL3, ATP1A1, ATP2A1, BACE2, BTBD1, C10orf71, CA3, CACNA1S,
CASQ1, CASR, CAST, CCL3, CCL5, CD3D, CD59, CDH16, CGN, CGNL1, CKM, CLCN5, CLCNKA, CLCNKB, CLIC5, CMYA5, CNOT1, COL4A3, COL4A4, COL8A2, CTAGE1, CTNNA1, CTSA, CUBN, CYS1,
DAG1, DCAF6, DHRS7C, ECPAS, EFCAB14, EFR3A, EIF4G1, ENDOD1, EPB41L3, FAM120A, FGF10, FHIP1A, FLII, FYCO1, GATA4, GATM, GCM2, GLS, GMPR, GNG12, GPD1L, HDLBP, HIBADH, HUWE1, ICMT,
IL32, ILRUN, IPO7, ITGB5, KCNJ1, KCNJ16, KIAA1671, KIF13A, KIF1C, KIFC3, KL, KTN1, LAG3, LCK, LCNL1, LMAN1, LMOD2, MBNL2, MCU, MGARP, MITF, MLANA, MLEC, MST1L, MYADML2,
MYBPC2, MYH2, MYLK2, MYO1D, MYO1E, MYO5B, MYOT, MYOZ1, MYPN, NAA50, NAT8, NEB, NFE2L1, NFE2L2, NPLOC4, NR1D1, NRAP, NT5C1A, NUCB1, OBSCN, OGDH, OSBP, PACSIN3, PAX1, PCGF5,
PDE4DIP, PERM1, PGM1, PHKA1, PKHD1, PKP4, PLCB3, PPL, PPP1R3A, PPP1R3C, PTPRM, PYGM, RAB11FIP5, RANBP2, RP11-766F14.2, RP11-98J23.1, RP5-862P8.2, RPL3L, RYR1, SAMD4A, SCN4A, SERPINF1, SLC12A1, SLC17A5, SLC20A2,
SLC22A12, SLC22A6, SLC22A8, SLC34A1, SLC4A11, SLN, SMTNL2, SNX9, SOX13, SUCLG2, SVIL, SYNPO, SYPL2, TCEA3, TEAD1, TJP2, TM9SF3, TMBIM6, TMEM245, TMEM26, TMEM38A, TMEM72, TMOD4, TRAC, TRAJ47,
TRAM1, TRBV9, TRDJ3, TRDN, TRIM54, TRIP10, TXLNB, U51561.1, UBR4, UCP3, UMOD, USO1, USP13, USP25, VCL, VWA8, WI2-1896O14.1, WWC2, WWP1, XIRP2, YBX3, ZBED10P, ZBTB47, ZDHHC5, ZFP91
